Organism: Canis lupus familiaris
Source: Gene Ontology annotations
Aspect: biological process
Evidence codes: IBA biological aspect of ancestor; IEA electronic annotation

Genes annotated directly (2):
- CEP55 (centrosomal protein 55): involved in, IBA; IEA
- MITD1 (microtubule interacting and trafficking domain containing 1): involved in, IBA; IEA

Genes annotated directly: involved in, IEA (12):
- CHMP2B (charged multivesicular body protein 2B)
- CHMP4C (charged multivesicular body protein 4C)
- CHMP2A (charged multivesicular body protein 2A)
- CHMP1A (charged multivesicular body protein 1A)
- MTMR4 (myotubularin related protein 4)
- IST1 (IST1 factor associated with ESCRT-III)
- CHMP3 (charged multivesicular body protein 3)
- CHMP4A (charged multivesicular body protein 4A)
- MTMR3 (myotubularin related protein 3)
- VPS4A (vacuolar protein sorting 4 homolog A)
- KIF20A (kinesin family member 20A)
- CHMP7 (charged multivesicular body protein 7)

GO term: midbody abscission
The process by which the midbody, the cytoplasmic bridge that connects the two prospective daughter cells, is severed at the end of mitotic cytokinesis, resulting in two separate daughter cells.
Identifier: GO:0061952
Synonyms: cell separation during cytokinesis; cytokinetic abscission
Parent terms: is a membrane organization; is a mitotic cytokinetic process
